Organism: Mus musculus
Source: Gene Ontology annotations
Aspect: biological process
Evidence codes: IBA biological aspect of ancestor; IDA direct assay; IEA electronic annotation; IGI genetic interaction; ISO sequence orthology; ISS sequence or structural similarity

Genes annotated directly (9):
- Fut9 (fucosyltransferase 9): involved in, ISS; IEA; ISO
- A3galt2 (alpha 1,3-galactosyltransferase 2): acts upstream of or within, IGI with Gla (occurs in thymus) PMID:22875802; IGI with A4galt (occurs in thymus) PMID:22875802; ISO | involved in, ISS; IBA; ISO
- B4galnt1 (beta-1,4-N-acetyl-galactosaminyl transferase 1): involved in, ISS; ISO
- A4galt (alpha 1,4-galactosyltransferase): involved in, IBA
- St6galnac6 (ST6 (alpha-N-acetyl-neuraminyl-2,3-beta-galactosyl-1,3)-N-acetylgalactosaminide alpha-2,6-sialyltransferase 6): involved in, IEA
- B4galt6 (UDP-Gal:betaGlcNAc beta 1,4-galactosyltransferase, polypeptide 6): involved in, IBA; ISO; IEA
- Fut4 (fucosyltransferase 4): involved in, ISS; ISO
- St8sia5 (ST8 alpha-N-acetyl-neuraminide alpha-2,8-sialyltransferase 5): involved in, ISS; ISO; IEA
- St6galnac5 (ST6 (alpha-N-acetyl-neuraminyl-2,3-beta-galactosyl-1,3)-N-acetylgalactosaminide alpha-2,6-sialyltransferase 5): involved in, IDA PMID:10521438

Genes annotated directly: involved in, IEA; ISO (6):
- Kdsr (3-ketodihydrosphingosine reductase)
- Sptlc1 (serine palmitoyltransferase, long chain base subunit 1)
- Sptlc2 (serine palmitoyltransferase, long chain base subunit 2)
- Sptssa (serine palmitoyltransferase, small subunit A)
- Tm9sf2 (transmembrane 9 superfamily member 2)
- Ugt8a (UDP galactosyltransferase 8A)

Genes annotated directly: involved in, ISO (4):
- Cers2 (ceramide synthase 2)
- Degs1 (delta 4-desaturase, sphingolipid 1)
- Degs1l (delta 4-desaturase, sphingolipid 1 like)
- Gm6993 (predicted gene 6993)

Further genes annotated to more specific terms (20):
St6galnac1 Ugcg B3galt2 St6galnac3 B4galt5 St6galnac4 St3gal3 St8sia4 St8sia3 Gal3st1 B4galt3 Fa2h St8sia2 B3galt4 Plekha8 St3gal2 B3galt1 St3gal1 B4galt4 St8sia6

GO term: glycosphingolipid biosynthetic process
The chemical reactions and pathways resulting in the formation of a glycosphingolipid, a compound composed of a ceramide backbone covalently linked to at least one carbohydrate moiety.
Identifier: GO:0006688
Synonyms: glycosphingolipid anabolism; glycosphingolipid biosynthesis; glycosphingolipid formation; glycosphingolipid synthesis; glycosylceramide biosynthetic process
Parent terms: is a glycosphingolipid metabolic process; is a glycolipid biosynthetic process; is a sphingolipid biosynthetic process
Child terms with annotated genes: lactosylceramide biosynthetic process (2); ganglioside biosynthetic process (16); globoside biosynthetic process (3); glucosylceramide biosynthetic process (2); galactosylceramide biosynthetic process (6)
